ARRDC1
Homo sapiens, Enrichr library BioPlex 2017

Set type: proteins that physically interact with the named protein or belong to its complex
Resource: http://bioplex.hms.harvard.edu/

Genes (27):
HECW2, RCOR3, NEDD4L, KCTD17, KDM1A, ABRAXAS2, ITCH, OSBPL6, CUEDC1, WWC1, ZMYM2, ANKRD13A, YAP1, NXN, KCTD2, WWP1, GLMN, VPS37A, NEDD4, PBK, WDR45B, NCAPG, OSBPL3, EPN1, WWP2,
RCOR1, VPS28
